Organism: Homo sapiens
Source: Enrichr library Rare Diseases AutoRIF Gene Lists
Set type: genes associated with a disease
Resource: https://amp.pharm.mssm.edu/geneshot/

Genes (173):
ABCB5 ABHD5 ACTA2 AGT ALDH3A2 ALOXE3 APC ARG1 ATM BID BMP1 C1R C1S C2 C3 C6 C7 CA2 CAST CCL2 CCN2 CCR2 CCR4 CCS CD163
CD19 CD1B CD2 CD34 CD4 CD44 CD68 CDH1 CDKN2A CEACAM5 CFB CFI CGA COCH COIL COL16A1 COL17A1 COL1A1 COL1A2 COL3A1 COL4A5 COL7A1 COL8A2 CPE CTNNB1
CXCL1 CXCL10 CXCL12 CXCL5 CXCR1 CXCR2 CXCR3 CXCR4 DMD DSG1 DSG3 DSP DST EBP EGF EGFR ELMO2 ERBB2 ERBIN ERCC5 EXPH5 F3 FBN1 FDPS FERMT1
FGF2 FLG FLII FN1 FOXP3 FRAS1 FREM1 FREM2 FREM3 G0S2 GAA GAPDH GDA GPC6 GPT GRIP1 HBEGF HMGB1 HP IGFBP3 IL10 IL31 ITCH ITGA3 ITGA6
ITGB4 KLF4 KRT1 KRT14 KRT2 KRT5 KY LAMA3 LAMB3 LAMC2 LAT LDLR MAL MAPK1 MCM7 MMP1 MMP13 MMP7 MMP9 MR1 MSC MSN MUC1 MYC MYD88
NCOA2 NF1 NFKBIA NMS OLAH PALM PARD3 PGD PIP PKP1 PLEC PLOD3 POLE POMC PPOX PTH REN RHO RPS27A SASH1 SCD SERPINA1 SKI SLCO1B3 SMAD2
SOX2 SP1 SP3 SPR STAR STS TES TF TGFB1 TGFB2 TGFB3 TGM2 THBS1 TLL1 TLL2 TLR1 TLR2 TLR5 TMIE TNF TP53 TPM3 WNT5A

Gene set: Dystrophic epidermolysis bullosa
